Organism: Homo sapiens
Source: Harmonizome dataset HPO Gene-Disease Associations
Set type: phenotype
Association: gene-phenotype associations by mapping disease genes to disease phenotypes
Measurement: association by data aggregation

Genes (3158):
A2M A2ML1 AAAS AAGAB AARS1 AARS2 AASS ABAT ABCA1 ABCA12 ABCA3 ABCA4 ABCA5 ABCB1 ABCB11 ABCB4 ABCB6 ABCB7 ABCC11 ABCC2 ABCC6 ABCC8 ABCC9 ABCD1 ABCD3
ABCD4 ABCG5 ABCG8 ABHD12 ABHD5 ABL1 ACACA ACAD8 ACAD9 ACADM ACADS ACADSB ACADVL ACAN ACAT1 ACAT2 ACE ACO2 ACOX1 ACP2 ACP5 ACSF3 ACSL4 ACTA1 ACTA2
ACTB ACTC1 ACTG1 ACTG2 ACTN1 ACTN2 ACTN4 ACVR1 ACVR2B ACVRL1 ACY1 ADA ADA2 ADAM10 ADAM17 ADAM9 ADAMTS10 ADAMTS13 ADAMTS17 ADAMTS18 ADAMTS2 ADAMTSL2 ADAMTSL4 ADAR ADAT3
ADCY1 ADCY5 ADCY6 ADGRG1 ADGRV1 ADK ADNP ADRA2B ADSL AFF1 AFF2 AFG3L2 AFP AGA AGBL1 AGGF1 AGK AGL AGPAT2 AGPS AGRN AGT AGTR1 AGTR2 AGXT
AHCY AHDC1 AHI1 AICDA AIFM1 AIMP1 AIP AIPL1 AIRE AK1 AK2 AKAP9 AKR1C2 AKR1D1 AKT1 AKT2 AKT3 ALAD ALAS2 ALDH18A1 ALDH1A1 ALDH1A3 ALDH2 ALDH3A2 ALDH4A1
ALDH5A1 ALDH7A1 ALDOA ALDOB ALG1 ALG11 ALG12 ALG13 ALG2 ALG3 ALG6 ALG8 ALG9 ALK ALMS1 ALOX12B ALOXE3 ALPL ALS2 ALX1 ALX3 ALX4 AMACR AMELX AMELY
AMER1 AMH AMHR2 AMMECR1 AMN AMPD1 AMPD2 AMT ANG ANGPTL3 ANK1 ANK2 ANK3 ANKH ANKRD11 ANKRD26 ANKRD55 ANKS6 ANO10 ANO3 ANO5 ANO6 ANOS1 ANTXR1 ANTXR2
AP1S1 AP1S2 AP2S1 AP3B1 AP4B1 AP4E1 AP4M1 AP4S1 AP5Z1 APC APCDD1 APOA1 APOA4 APOA5 APOB APOC2 APOC3 APOE APOL1 APP APRT APTX AQP2 AQP5 AR
ARAF ARFGEF2 ARG1 ARHGAP26 ARHGAP31 ARHGDIA ARHGEF10 ARHGEF12 ARHGEF6 ARHGEF9 ARID1A ARID1B ARL13B ARL2BP ARL6 ARMC5 ARNT2 ARSA ARSB ARSL ARVCF ARX ASAH1 ASCC1 ASCL1
ASL ASNS ASPA ASPH ASPM ASPNAT ASPSCR1 ASS1 ASXL1 ATCAY ATIC ATL1 ATL3 ATM ATN1 ATOH7 ATP10A ATP13A2 ATP1A2 ATP1A3 ATP2A1 ATP2A2 ATP2B3 ATP2C1 ATP5F1A
ATP5F1E ATP6AP2 ATP6V0A2 ATP6V0A4 ATP6V1B1 ATP7A ATP7B ATP8A2 ATP8B1 ATPAF2 ATR ATRIP ATRX ATXN1 ATXN10 ATXN2 ATXN3 ATXN7 ATXN8 ATXN8OS AUH AURKC AVP AVPR2 AXIN1
AXIN2 B2M B3GALNT2 B3GALT6 B3GAT3 B3GLCT B3GNT1 B4GALNT1 B4GALT1 B4GALT7 B9D1 B9D2 BAAT BAG3 BANF1 BAP1 BAX BAZ1B BBIP1 BBS1 BBS10 BBS12 BBS2 BBS4 BBS5
BBS7 BBS9 BCAP31 BCHE BCKDHA BCKDHB BCKDK BCL11A BCL2 BCL3 BCL6 BCO1 BCOR BCR BCS1L BDNF BEAN1 BEST1 BFSP1 BFSP2 BHLHA9 BICD2 BIN1 BIRC3 BLK
BLM BLNK BLOC1S3 BLOC1S6 BLVRA BMP1 BMP15 BMP2 BMP4 BMPER BMPR1A BMPR1B BMPR2 BMS1 BOLA3 BPGM BPNT2 BRAF BRAT1 BRCA1 BRCA2 BRIP1 BRWD3 BSCL2 BSND
BTD BTK BTRC BUB1 BUB1B BUB3 C12orf57 C19orf12 C1GALT1C1 C1QA C1QB C1QC C1QTNF5 C1R C1S C2 C2CD3 C3 C4A C5 C6 C7 C8A C8B C9
C9orf72 CA12 CA2 CA4 CA5A CA8 CABP2 CABP4 CACNA1A CACNA1C CACNA1D CACNA1F CACNA1S CACNA2D4 CACNB2 CACNB4 CACNG2 CALM1 CALR CALR3 CAMKMT CAMTA1 CANT1 CAPN3 CAPN5
CARD11 CARD14 CARD9 CASK CASP10 CASP8 CASQ2 CASR CAT CATSPER1 CATSPER2 CAV1 CAV3 CAVIN1 CBFB CBL CBLIF CBS CBX2 CC2D1A CC2D2A CCBE1 CCDC22 CCDC39 CCDC40
CCDC50 CCDC6 CCDC78 CCDC8 CCDC88C CCL11 CCM2 CCN2 CCN6 CCND1 CCND2 CCNO CCNQ CCR6 CCT5 CD151 CD19 CD247 CD27 CD2AP CD320 CD36 CD3D CD3E CD3G
CD40 CD40LG CD59 CD79A CD79B CD81 CD8A CD96 CDAN1 CDC6 CDC73 CDH1 CDH15 CDH23 CDH3 CDHR1 CDIN1 CDK11B CDK4 CDK5RAP2 CDKL5 CDKN1A CDKN1B CDKN1C CDKN2A
CDKN2B CDKN2C CDKN2D CDON CDR1 CDR3 CDSN CDT1 CEACAM16 CEACAM5 CEBPA CEBPE CEL CEP126 CEP135 CEP152 CEP164 CEP290 CEP41 CEP57 CEP63 CEP83 CERKL CERS3 CES1
CETP CFAP298 CFAP418 CFAP53 CFC1 CFD CFH CFHR5 CFI CFL2 CFM1 CFP CFTR CHAT CHCHD10 CHD2 CHD7 CHEK2 CHKB CHL1 CHM CHMP1A CHMP2B CHMP4B CHN1
CHRDL1 CHRM3 CHRNA1 CHRNA2 CHRNA4 CHRNA7 CHRNB1 CHRNB2 CHRND CHRNE CHRNG CHST14 CHST3 CHST6 CHSY1 CHUK CIB2 CIDEC CIITA CILK1 CISD2 CITED2 CLCF1 CLCN1 CLCN2
CLCN5 CLCN7 CLCNKA CLCNKB CLDN1 CLDN14 CLDN16 CLDN19 CLEC7A CLIC2 CLIP2 CLMP CLN3 CLN5 CLN6 CLN8 CLP1 CLPP CLRN1 CNBP CNGA1 CNGA3 CNGB1 CNGB3 CNNM2
CNNM4 CNTN1 CNTN2 CNTN4 CNTNAP1 CNTNAP2 COA5 COASY COCH COG1 COG4 COG5 COG6 COG7 COG8 COL10A1 COL11A1 COL11A2 COL12A1 COL14A1 COL17A1 COL18A1 COL1A1 COL1A2 COL27A1
COL2A1 COL3A1 COL4A1 COL4A2 COL4A3 COL4A4 COL4A5 COL4A6 COL5A1 COL5A2 COL6A1 COL6A2 COL6A3 COL7A1 COL8A2 COL9A1 COL9A2 COL9A3 COLEC11 COLQ COMP COMT COQ2 COQ6 COQ8A
COQ8B COQ9 CORIN CORO1A COX10 COX14 COX15 COX20 COX4I2 COX6B1 COX7B CP CPA6 CPAP CPLANE1 CPN1 CPOX CPS1 CPT1A CPT2 CR2 CRADD CRB1 CRBN CREB1
CREBBP CRELD1 CRH CRKL CRLF1 CRPPA CRTAP CRX CRYAA CRYAB CRYBA1 CRYBA2 CRYBA4 CRYBB1 CRYBB2 CRYBB3 CRYGB CRYGC CRYGD CRYGS CSF1R CSF2RA CSF2RB CSF3R CSNK1D
CSPP1 CSRP3 CST3 CSTA CSTB CTC1 CTCF CTDP1 CTH CTHRC1 CTLA4 CTNNA3 CTNNB1 CTNND2 CTNS CTSA CTSC CTSD CTSF CTSH CTSK CUBN CUL3 CUL4B CUL7
CXCR4 CYB5A CYB5R3 CYBA CYBB CYC1 CYCS CYFIP1 CYLD CYP11A1 CYP11B1 CYP11B2 CYP17A1 CYP19A1 CYP1A1 CYP1A2 CYP1B1 CYP21A2 CYP24A1 CYP26B1 CYP26C1 CYP27A1 CYP27B1 CYP2A6 CYP2C19
CYP2C9 CYP2R1 CYP2U1 CYP4F22 CYP4V2 CYP7B1 D2HGDH DACT1 DAG1 DARS1 DARS2 DAZ1 DBH DBI DBT DCAF17 DCAF8 DCC DCHS1 DCK DCLRE1C DCN DCTN1 DCTN4 DCX
DDB1 DDB2 DDC DDHD1 DDHD2 DDIT3 DDOST DDR2 DDX11 DDX59 DEAF1 DECR1 DELEC1 DEPDC5 DES DGAT1 DGKE DGUOK DHCR24 DHCR7 DHDDS DHFR DHH DHODH DHTKD1
DIABLO DIAPH1 DIAPH2 DIAPH3 DICER1 DIO1 DIP2B DIS3L2 DISC2 DKC1 DKK1 DLAT DLD DLEC1 DLG3 DLL3 DLX3 DLX5 DMD DMGDH DMP1 DMPK DMRT1 DMRT2 DNA2
DNAAF1 DNAAF11 DNAAF19 DNAAF2 DNAAF3 DNAAF4 DNAAF5 DNAH11 DNAH5 DNAI1 DNAI2 DNAJB2 DNAJB6 DNAJC19 DNAJC5 DNAJC6 DNAL1 DNASE1L3 DNM1L DNM2 DNMT1 DNMT3A DNMT3B DOCK6 DOCK7
DOCK8 DOK7 DOLK DPAGT1 DPEP1 DPM1 DPM2 DPM3 DPP6 DPY19L2 DPYD DPYS DRC1 DRC2 DRD2 DRD5 DSC2 DSC3 DSE DSG1 DSG2 DSG4 DSP DSPP DST
DTNA DTNBP1 DUOX2 DUOXA2 DUSP6 DUX4 DYM DYNC1H1 DYNC2H1 DYNC2I1 DYNC2I2 DYRK1A DYRK1B DYSF EARS2 EBP ECE1 ECEL1 ECM1 EDA EDA2R EDAR EDARADD EDN1 EDN3
EDNRA EDNRB EEF2 EFEMP1 EFEMP2 EFNB1 EFTUD2 EGF EGFR EGLN1 EGR2 EHHADH EHMT1 EIF2AK3 EIF2AK4 EIF2B1 EIF2B2 EIF2B3 EIF2B4 EIF2B5 EIF4A3 EIF4G1 ELAC2 ELANE ELK1
ELMOD3 ELN ELOVL4 ELOVL5 ELP1 ELP4 EMD EMG1 EMX2 ENAM ENG ENO3 ENPP1 EOGT EP300 EPAS1 EPB41 EPB41L1 EPB42 EPCAM EPG5 EPHA2 EPHX1 EPHX2 EPM2A
EPOR EPS8L3 EPX ERBB2 ERBB3 ERBB4 ERCC1 ERCC2 ERCC3 ERCC4 ERCC5 ERCC6 ERCC6L2 ERCC8 ERF ERLIN2 ERMAP ERMARD ESCO2 ESPN ESR1 ESRRB ETFA ETFB ETFDH
ETHE1 ETV1 ETV6 EVC EVC2 EWSR1 EXOSC3 EXPH5 EXT1 EXT2 EYA1 EYA4 EYS EZH2 F10 F11 F12 F13A1 F13B F2 F5 F7 F8 F9 FA2H
FADD FAH FAM111A FAM111B FAM161A FAM20A FAM20C FAN1 FANCA FANCB FANCC FANCD2 FANCE FANCF FANCG FANCI FANCL FANCM FARS2 FAS FASLG FASTKD2 FAT4 FBLN1 FBLN5
FBN1 FBN2 FBP1 FBXL4 FBXO31 FBXO38 FBXO7 FBXW4 FCGR2C FCGR3A FCN3 FECH FERMT1 FERMT3 FEZF1 FGA FGB FGD1 FGD4 FGF10 FGF14 FGF16 FGF17 FGF20 FGF23
FGF3 FGF5 FGF8 FGF9 FGFR1 FGFR2 FGFR3 FGG FH FHL1 FHL2 FIG4 FIGLA FKBP10 FKBP14 FKRP FKTN FLCN FLG FLI1 FLII FLNA FLNB FLNC FLRT3
FLT3 FLT4 FLVCR1 FLVCR2 FMO3 FMR1 FN1 FNBP4 FOLR1 FOS FOXC1 FOXC2 FOXE1 FOXE3 FOXF1 FOXG1 FOXI1 FOXL2 FOXN1 FOXO1 FOXO4 FOXP1 FOXP2 FOXP3 FOXRED1
FRAS1 FREM1 FREM2 FRG1 FRMD7 FSCN2 FSHB FSHR FTCD FTH1 FTL FTO FTSJ1 FUCA1 FUCA2 FUS FUT1 FUZ FXN FXYD2 FYCO1 FZD4 FZD6 G6PC1 G6PC3
G6PD GAA GABRA1 GABRA3 GABRB3 GABRD GABRG2 GAD1 GALC GALE GALK1 GALNS GALNT3 GALNTL5 GALT GAMT GAN GARS1 GATA1 GATA2 GATA3 GATA4 GATA5 GATA6 GATAD1
GATM GBA1 GBA2 GBE1 GCDH GCH1 GCK GCLC GCM2 GCNT2 GCSH GDAP1 GDF1 GDF2 GDF3 GDF5 GDF6 GDI1 GDNF GFAP GFER GFI1 GFI1B GFM1 GFPT1
GGCX GH1 GHR GHRHR GHSR GIGYF2 GIP GIPC3 GJA1 GJA3 GJA5 GJA8 GJB1 GJB2 GJB3 GJB4 GJB6 GJC2 GK GLA GLB1 GLDC GLE1 GLI2 GLI3
GLIS2 GLIS3 GLMN GLRA1 GLRB GLRX5 GLUD1 GLUL GLYCTK GM2A GMPPA GMPPB GMPS GNA11 GNAI2 GNAI3 GNAL GNAO1 GNAQ GNAS GNAS-AS1 GNAT1 GNAT2 GNB4 GNE
GNMT GNPAT GNPTAB GNPTG GNRH1 GNRHR GNS GOLGA5 GOPC GORAB GOSR2 GP1BA GP1BB GP6 GP9 GPC3 GPC4 GPC6 GPD1 GPD1L GPHN GPI GPIHBP1 GPR143 GPR179
GPSM2 GPX1 GPX4 GREM1 GRHL2 GRHL3 GRHPR GRIA3 GRIK2 GRIN1 GRIN2A GRIN2B GRIP1 GRK1 GRM1 GRM6 GRN GRPR GRXCR1 GSC GSDME GSN GSR GSS GTF2H5
GTF2I GTF2IRD1 GUCA1A GUCA1B GUCY1A1 GUCY2C GUCY2D GUSB GYG1 GYS1 GYS2 H19 H6PD HACD1 HACE1 HADH HADHA HADHB HAMP HARS1 HARS2 HAX1 HBA1 HBA2 HBB
HBD HBE1 HBEGF HBG1 HBG2 HBQ1 HBZ HCCS HCFC1 HCN1 HCN4 HCRT HDAC4 HDAC6 HDAC8 HDAC9 HEPACAM HERC2 HES7 HESX1 HEXA HEXB HFE HFM1 HGD
HGF HGSNAT HHAT HIBCH HIC1 HINT1 HIRA HJV HK1 HLA-B HLA-DPB1 HLA-DQB1 HLA-DRA HLA-DRB1 HLCS HMBS HMGA1 HMGA2 HMGB3 HMGCL HMGCS2 HMOX1 HMX1 HNF1A HNF1B
HNF4A HNRNPDL HOGA1 HOXA1 HOXA11 HOXA13 HOXA2 HOXB1 HOXC13 HOXD10 HOXD13 HPD HPGD HPRT1 HPS1 HPS3 HPS4 HPS5 HPS6 HPSE2 HR HRAS HRG HS6ST1 HSD11B1
HSD11B2 HSD17B10 HSD17B3 HSD17B4 HSD3B2 HSD3B7 HSF4 HSPB1 HSPB3 HSPB8 HSPD1 HSPG2 HTR1A HTRA1 HTRA2 HTT HUWE1 HYAL1 HYCC1 HYDIN HYLS1 IBA57 ICOS IDH1 IDH2
IDH3B IDS IDUA IER3IP1 IFIH1 IFITM5 IFNGR1 IFT122 IFT140 IFT172 IFT27 IFT43 IFT80 IGBP1 IGF1 IGF1R IGF2 IGF2R IGFBP7 IGHG1 IGHM IGHMBP2 IGHV4-34 IGLL1 IGSF1
IHH IKBKB IKBKG IL10 IL10RA IL10RB IL11RA IL12B IL12RB2 IL17F IL17RA IL17RD IL1RAPL1 IL1RN IL21 IL21R IL23R IL2RA IL2RB IL2RG IL31RA IL36RN IL3RA IL6 IL7R
ILDR1 IMPDH1 IMPG1 IMPG2 INF2 ING1 INPP5E INPPL1 INS INSL3 INSR INVS IQCB1 IQSEC2 IRAK4 IRF1 IRF4 IRF5 IRF6 IRF8 IRGM IRX5 ISCU ITCH ITGA2
ITGA2B ITGA3 ITGA6 ITGA7 ITGA8 ITGAM ITGB2 ITGB3 ITGB4 ITK ITM2B ITPR1 ITS IVD IYD JAG1 JAGN1 JAK2 JAK3 JAM3 JPH2 JPH3 JUP KANK1 KANSL1
KARS1 KAT6B KBTBD13 KCNA1 KCNA5 KCNAB2 KCNC3 KCND3 KCNE1 KCNE2 KCNE3 KCNE5 KCNH2 KCNJ1 KCNJ10 KCNJ11 KCNJ13 KCNJ2 KCNJ5 KCNJ8 KCNK9 KCNMA1 KCNQ1 KCNQ1OT1 KCNQ2
KCNQ3 KCNQ4 KCNT1 KCNV2 KCTD1 KCTD7 KDM5C KDM5D KDM6A KDR KERA KHDC3L KIAA0319L KIF11 KIF1A KIF1B KIF1C KIF21A KIF22 KIF2A KIF4A KIF5A KIF5C KIF7 KIFBP
KIRREL3 KISS1 KISS1R KIT KITLG KIZ KL KLF1 KLF11 KLF6 KLHDC8B KLHL10 KLHL3 KLHL41 KLHL7 KLK4 KLKB1 KLLN KMT2A KMT2D KNL1 KPTN KRAS KRIT1 KRT1
KRT10 KRT12 KRT14 KRT16 KRT17 KRT18 KRT2 KRT3 KRT4 KRT5 KRT6A KRT6B KRT6C KRT71 KRT74 KRT8 KRT81 KRT83 KRT85 KRT86 KRT9 L1CAM L2HGDH LAMA1 LAMA2
LAMA3 LAMA4 LAMB1 LAMB2 LAMB3 LAMC2 LAMC3 LAMP2 LAMTOR2 LARGE1 LARP7 LARS2 LBR LCA5 LCAT LCK LCRB LCT LDB3 LDHA LDLR LDLRAP1 LEMD3 LEP LEPR
LETM1 LFNG LGI1 LHB LHCGR LHFPL5 LHX1 LHX3 LHX4 LIAS LIFR LIG4 LIMK1 LIN28B LINS1 LIPA LIPC LIPE LIPH LIPN LITAF LMAN1 LMBR1 LMBRD1 LMF1
LMNA LMNB1 LMNB2 LMX1B LORICRIN LOXHD1 LPA LPAR6 LPIN1 LPIN2 LPL LPP LRAT LRBA LRIG2 LRIT3 LRMDA LRP2 LRP4 LRP5 LRPPRC LRRC8A LRRFIP2 LRRK2 LRSAM1
LRTOMT LTBP2 LTBP3 LTBP4 LTC4S LYL1 LYRM4 LYRM7 LYST LYZ LZTFL1 LZTS1 MAD1L1 MAF MAFB MAGEL2 MAGT1 MAK MALT1 MAMLD1 MAN1B1 MAN2B1 MANBA MAOA MAOB
MAP2K1 MAP2K2 MAP3K1 MAP3K8 MAPK1 MAPK8IP3 MAPT MARS2 MARVELD2 MASP1 MASTL MAT1A MATN3 MATR3 MBD5 MBTPS2 MC1R MC2R MC4R MCC MCCC1 MCCC2 MCEE MCF2 MCFD2
MCM4 MCM6 MCOLN1 MCPH1 MDM2 MECP2 MED12 MED13L MED17 MED23 MED25 MEF2C MEFV MEGF10 MEGF8 MEIS2 MEN1 MEOX1 MERTK MESP2 MET METTL23 MFN2 MFRP MFSD8
MGAT2 MGME1 MGP MIB1 MID1 MID2 MIF MINPP1 MIPOL1 MIR17HG MIR184 MIR96 MITF MKKS MKRN3 MKS1 MLC1 MLF1 MLH1 MLH3 MLLT1 MLLT10 MLLT3 MLPH MLX
MLYCD MMAA MMAB MMACHC MMADHC MMP1 MMP13 MMP14 MMP2 MMP20 MMP9 MMUT MN1 MNX1 MOCS1 MOCS2 MOG MOGS MPC1 MPDU1 MPDZ MPI MPL MPLKIP MPO
MPST MPV17 MPZ MRAP MRE11 MRPL3 MRPL44 MRPS16 MRPS22 MS4A1 MSH2 MSH6 MSR1 MSRB3 MSTN MSX1 MSX2 MT-ATP8 MT-CO1 MT-CO2 MT-CO3 MT-CYB MT-ND1 MT-ND2 MT-ND4
MT-ND5 MT-ND6 MT-TE MT-TF MT-TH MT-TK MT-TL1 MT-TP MT-TQ MT-TS1 MT-TS2 MT-TW MTAP MTFMT MTHFR MTM1 MTMR2 MTO1 MTPAP MTR MTRFR MTRR MTTP MUC1 MUSK
MUTYH MVK MYB MYBPC1 MYBPC3 MYC MYCN MYD88 MYF6 MYH11 MYH14 MYH2 MYH3 MYH6 MYH7 MYH8 MYH9 MYL2 MYL3 MYLK MYLK2 MYO15A MYO1A MYO1E MYO3A
MYO5A MYO5B MYO6 MYO7A MYOC MYOT MYOZ2 MYPN NAA10 NAGA NAGLU NAGS NALCN NANOS1 NAT1 NBAS NBEAL2 NBN NCF1 NCF2 NCF4 NCOA4 NCSTN NDE1 NDN
NDP NDRG1 NDUFA1 NDUFA10 NDUFA11 NDUFA12 NDUFA2 NDUFA9 NDUFAF1 NDUFAF2 NDUFAF3 NDUFAF4 NDUFAF5 NDUFAF6 NDUFB3 NDUFB9 NDUFS1 NDUFS2 NDUFS3 NDUFS4 NDUFS6 NDUFS7 NDUFS8 NDUFV1 NDUFV2
NEB NECAP1 NECTIN1 NECTIN4 NEFL NEK1 NEK2 NEK8 NELFA NEU1 NEUROD1 NEUROG3 NEXMIF NEXN NF1 NF2 NFIX NFKB2 NFKBIA NFU1 NGF NGLY1 NHEJ1 NHERF1 NHLRC1
NHP2 NHS NIN NIPA1 NIPAL4 NIPBL NKX2-1 NKX2-5 NKX2-6 NKX3-2 NLGN4X NLRP1 NLRP12 NLRP3 NLRP7 NME1 NME8 NMNAT1 NNT NOBOX NOD2 NODAL NOG NOL3 NOP10
NOP56 NOTCH1 NOTCH2 NOTCH3 NPC1 NPC2 NPHP1 NPHP3 NPHP4 NPHS1 NPHS2 NPM1 NPPA NPR2 NR0B1 NR0B2 NR2E3 NR2F1 NR2F2 NR3C1 NR3C2 NR4A2 NR4A3 NR5A1 NRAS
NRL NRTN NRXN1 NSD1 NSD2 NSD3 NSDHL NSMF NSUN2 NT5C2 NT5C3A NT5E NTF4 NTNG1 NTRK1 NTRK2 NUBPL NUP155 NUP214 NUP62 NYX OAT OBSL1 OCA2 OCLN
OCRL ODAD1 ODAD2 ODAD3 ODAPH OFD1 OGDH OGG1 OPA1 OPA3 OPHN1 OPLAH OPN1LW OPN1MW OPN1SW OPTN ORAI1 ORC1 ORC4 ORC6 OSMR OSTM1 OTC OTOA OTOF
OTOG OTOGL OTX2 OXCT1 P2RX2 P2RY11 P2RY12 P3H1 P3H2 P4HB PABPN1 PAFAH1B1 PAH PAK3 PALB2 PANK2 PAPPA PAPSS2 PARK7 PAX1 PAX2 PAX3 PAX4 PAX6 PAX7
PAX8 PAX9 PBX1 PC PCARE PCBD1 PCCA PCCB PCDH15 PCDH19 PCK1 PCK2 PCM1 PCNA PCNT PCSK1 PCSK9 PCYT1A PDCD10 PDE11A PDE4D PDE6A PDE6B PDE6C PDE6D
PDE6G PDE6H PDE8B PDGFB PDGFRA PDGFRB PDGFRL PDHA1 PDHB PDHX PDK3 PDP1 PDSS1 PDSS2 PDX1 PDYN PDZD7 PEPD PER2 PET100 PEX1 PEX10 PEX11B PEX12 PEX13
PEX14 PEX16 PEX19 PEX2 PEX26 PEX3 PEX5 PEX6 PEX7 PFKFB1 PFKM PFN1 PGAM2 PGAP1 PGAP2 PGAP3 PGD PGK1 PGM1 PGM3 PGR PHB1 PHC1 PHEX PHF21A
PHF6 PHF8 PHGDH PHKA1 PHKA2 PHKB PHKG2 PHOX2A PHOX2B PHYH PI3 PICALM PIEZO1 PIEZO2 PIGA PIGL PIGM PIGN PIGO PIGT PIGV PIK3CA PIK3CD PIK3R1 PIK3R2
PIK3R5 PIKFYVE PINK1 PIP5K1C PITPNM3 PITX1 PITX2 PITX3 PJVK PKD1 PKD2 PKHD1 PKLR PKP1 PKP2 PLA2G5 PLA2G6 PLAG1 PLAT PLAU PLCB1 PLCB4 PLCD1 PLCE1 PLCG2
PLEC PLEKHG5 PLEKHM1 PLG PLIN1 PLN PLOD1 PLOD2 PLOD3 PLP1 PLS3 PMM2 PMP22 PMS1 PMS2 PNKD PNKP PNLIP PNMT PNP PNPLA1 PNPLA2 PNPLA6 PNPO PNPT1
POC1A POC1B POF1B POFUT1 POGLUT1 POLA1 POLD1 POLE POLG POLG2 POLH POLR1C POLR1D POLR3A POLR3B POMC POMGNT1 POMGNT2 POMK POMP POMT1 POMT2 PON1 POR PORCN
POT1 POU1F1 POU3F4 POU4F3 POU6F2 PPARG PPIB PPM1B PPM1D PPOX PPP1R3A PPP2R1B PPP2R2B PPT1 PQBP1 PRCC PRCD PRDM16 PRDM5 PREPL PRF1 PRG4 PRICKLE1 PRICKLE2 PRIMPOL
PRKACA PRKAG2 PRKAR1A PRKCA PRKCD PRKCG PRKCSH PRKG1 PRKN PRKRA PRLR PRNP PROC PRODH PROK2 PROKR2 PROM1 PROP1 PROS1 PRPF3 PRPF31 PRPF4 PRPF6 PRPF8 PRPH2
PRPS1 PRRT2 PRRX1 PRSS1 PRSS12 PRSS56 PRTN3 PRX PSAP PSAT1 PSEN1 PSEN2 PSENEN PSG1 PSMB8 PSMC3IP PSPH PSTPIP1 PTCH1 PTCH2 PTCHD1 PTDSS1 PTEN PTF1A PTGIS
PTH PTH1R PTHLH PTPN11 PTPN12 PTPN14 PTPN2 PTPN22 PTPN3 PTPRC PTPRF PTPRJ PTPRO PTPRQ PTS PUF60 PUS1 PVR PXDN PYCR1 PYGL PYGM QARS QDPR RAB18
RAB23 RAB27A RAB28 RAB33B RAB39B RAB3GAP1 RAB3GAP2 RAB40AL RAB7A RAC2 RAD21 RAD50 RAD51 RAD51C RAD54B RAD54L RAF1 RAG1 RAG2 RAI1 RANBP2 RAPSN RARA RARB RARS2
RASA1 RASGRP2 RASSF1 RAX RAX2 RB1 RB1CC1 RBBP8 RBCK1 RBM10 RBM20 RBM28 RBM8A RBP3 RBP4 RBPJ RCVRN RD3 RDH12 RDH5 RDX RECQL4 REEP1 REEP2 REG1A
RELN REN RENBP RET RETREG1 RFC2 RFT1 RFX5 RFX6 RFXANK RFXAP RGR RGS9 RGS9BP RHAG RHBDF2 RHO RIMS1 RIN2 RIPK4 RIT1 RLBP1 RMND1 RMRP RNASEH2A
RNASEH2B RNASEH2C RNASEL RNASET2 RNF135 RNF139 RNF168 RNF170 RNF213 RNF216 RNF6 RNU4ATAC ROBO2 ROBO3 ROGDI ROM1 ROR2 RP1 RP1L1 RP2 RP9 RPE65 RPGR RPGRIP1 RPGRIP1L
RPIA RPL11 RPL15 RPL21 RPL26 RPL35A RPL5 RPS10 RPS14 RPS17 RPS19 RPS24 RPS26 RPS29 RPS4X RPS4Y1 RPS6KA3 RPS7 RPSA RRM2B RS1 RSPH1 RSPH4A RSPH9 RSPO1
RSPO4 RTEL1 RTN2 RTTN RUBCN RUNX1 RUNX2 RXFP2 RXYLT1 RYR1 RYR2 S100G SACK1H SACS SAG SALL1 SALL2 SALL4 SAMD9 SAMHD1 SAR1B SARS2 SART3 SAT1 SATB2
SBDS SBF1 SBF2 SC5D SCARB2 SCARF2 SCN10A SCN11A SCN1A SCN1B SCN2A SCN3B SCN4A SCN4B SCN5A SCN8A SCN9A SCNN1A SCNN1B SCNN1G SCO2 SCP2 SDCCAG8 SDHA SDHAF1
SDHAF2 SDHB SDHC SDHD SEC23A SEC23B SEC63 SECISBP2 SELENON SEM1 SEMA3A SEMA3E SEMA4A SEMA5A SEPSECS SEPTIN12 SEPTIN9 SERAC1 SERPINA1 SERPINA6 SERPINA7 SERPINB6 SERPINB7 SERPINC1 SERPIND1
SERPINE1 SERPINF1 SERPINF2 SERPING1 SERPINH1 SERPINI1 SETBP1 SETD5 SETX SF3B1 SF3B4 SFTPA2 SFTPB SFTPC SFTPD SFXN4 SGCA SGCB SGCD SGCE SGCG SGSH SH2B1 SH2B3 SH2D1A
SH3BP2 SH3GL1 SH3PXD2B SH3TC2 SHANK3 SHH SHOC2 SHOX SHROOM4 SI SIGMAR1 SIL1 SIM1 SIX1 SIX3 SIX5 SIX6 SKI SKIC2 SKIC3 SLC10A2 SLC10A3 SLC11A2 SLC12A1 SLC12A3
SLC12A6 SLC13A5 SLC16A1 SLC16A12 SLC16A2 SLC17A5 SLC17A8 SLC19A2 SLC19A3 SLC1A1 SLC1A3 SLC20A2 SLC22A12 SLC22A5 SLC24A1 SLC24A4 SLC24A5 SLC25A1 SLC25A12 SLC25A13 SLC25A15 SLC25A19 SLC25A20 SLC25A22 SLC25A3
SLC25A38 SLC25A4 SLC26A2 SLC26A3 SLC26A4 SLC26A5 SLC26A8 SLC27A4 SLC29A3 SLC2A1 SLC2A10 SLC2A2 SLC2A3 SLC2A9 SLC30A10 SLC30A2 SLC33A1 SLC34A1 SLC34A2 SLC34A3 SLC35A1 SLC35A2 SLC35A3 SLC35C1 SLC35D1
SLC36A2 SLC37A4 SLC38A8 SLC39A13 SLC39A4 SLC39A5 SLC3A1 SLC40A1 SLC45A2 SLC46A1 SLC49A4 SLC4A1 SLC4A11 SLC4A4 SLC52A2 SLC52A3 SLC5A1 SLC5A2 SLC5A5 SLC5A7 SLC67A1 SLC6A19 SLC6A2 SLC6A20 SLC6A3
SLC6A5 SLC6A8 SLC7A14 SLC7A7 SLC7A9 SLC9A6 SLCO1B1 SLCO1B3 SLCO2A1 SLCO5A1 SLITRK1 SLITRK6 SLURP1 SLX4 SMAD3 SMAD4 SMAD6 SMAD9 SMARCA2 SMARCA4 SMARCAD1 SMARCAL1 SMARCB1 SMARCE1 SMC1A
SMC3 SMCHD1 SMN1 SMOC1 SMOC2 SMPD1 SMPX SMS SNAI2 SNAP29 SNCA SNCB SNIP1 SNRNP200 SNRPE SNRPN SNTA1 SNX10 SNX3 SOBP SOD1 SOS1 SOST SOX10 SOX11
SOX17 SOX18 SOX2 SOX3 SOX9 SP110 SP7 SPAG1 SPART SPAST SPATA16 SPATA7 SPECC1L SPEG SPG11 SPG21 SPG7 SPINK1 SPINK5 SPINT2 SPR SPRED1 SPRY4 SPTA1 SPTAN1
SPTB SPTBN2 SPTLC1 SPTLC2 SQSTM1 SRCAP SRD5A2 SRD5A3 SRP72 SRPX2 SRY SSTR5 SSX1 SSX2 ST14 ST3GAL3 ST3GAL5 STAC3 STAG3 STAMBP STAR STAT1 STAT3 STAT4 STAT5B
STEAP3 STIL STIM1 STING1 STK11 STK4 STOM STOX1 STRA6 STRADA STRC STS STT3A STT3B STUB1 STX11 STX16 STX1A STX3 STXBP1 STXBP2 SUCLA2 SUCLG1 SUFU SULF1
SUMF1 SUMO1 SUOX SURF1 SYCP3 SYN1 SYNE1 SYNE2 SYNE4 SYNGAP1 SYNJ1 SYP SYT14 SZT2 TAB2 TAC3 TACO1 TACR3 TACSTD2 TAF1 TAF15 TAF2 TAF4B TAFAZZIN TAL1
TALDO1 TAP1 TAP2 TAPBP TARDBP TARS2 TAT TBC1D20 TBC1D24 TBC1D7 TBCE TBL2 TBP TBX1 TBX15 TBX19 TBX2 TBX20 TBX21 TBX22 TBX3 TBX4 TBX5 TBX6 TBXAS1
TBXT TCAP TCF12 TCF3 TCF4 TCIRG1 TCL1A TCN2 TCOF1 TCTN1 TCTN2 TCTN3 TDP1 TDRD7 TEAD1 TECPR2 TECR TECTA TEK TENM3 TERC TERT TET2 TF TFAP2A
TFAP2B TFE3 TFG TFR2 TG TGFA TGFB1 TGFB2 TGFB3 TGFBI TGFBR1 TGFBR2 TGIF1 TGM1 TGM5 TGM6 TH THAP1 THBD THOC6 THPO THRA THRB TIA1 TICAM1
TIMM8A TIMP3 TINF2 TJP2 TK2 TLL1 TLR4 TLX1 TMC1 TMC6 TMC8 TMCO1 TMEM114 TMEM126A TMEM138 TMEM165 TMEM216 TMEM231 TMEM237 TMEM43 TMEM67 TMEM70 TMEM98 TMIE TMLHE
TMPO TMPRSS15 TMPRSS3 TMPRSS6 TNC TNF TNFRSF10B TNFRSF11A TNFRSF11B TNFRSF13B TNFRSF13C TNFRSF1A TNFSF11 TNFSF12 TNFSF4 TNNC1 TNNI2 TNNI3 TNNT1 TNNT2 TNNT3 TNPO3 TNXB TOP2A TOPORS
TOR1A TP53 TP63 TPBG TPI1 TPK1 TPM1 TPM2 TPM3 TPMT TPO TPP1 TPRN TRAC TRAF3IP2 TRAF6 TRAPPC11 TRAPPC2 TRAPPC9 TRDN TREH TREM2 TREX1 TRH TRHR
TRIM2 TRIM24 TRIM32 TRIM33 TRIM37 TRIOBP TRIP11 TRMT10A TRMU TRPA1 TRPC6 TRPM1 TRPM4 TRPM6 TRPS1 TRPV3 TRPV4 TSC1 TSC2 TSEN2 TSEN34 TSEN54 TSFM TSG101 TSHB
TSHR TSHZ1 TSPAN12 TSPAN7 TSPEAR TSPYL1 TST TTBK2 TTC19 TTC21B TTC7A TTC8 TTI2 TTN TTPA TTR TUB TUBA1A TUBA8 TUBB TUBB1 TUBB2A TUBB2B TUBB3 TUBB4A
TUBG1 TUBGCP6 TUFM TULP1 TUSC3 TWIST1 TWIST2 TWNK TXNRD2 TYK2 TYMP TYR TYROBP TYRP1 UBA1 UBB UBE2A UBE3A UBE3B UBIAD1 UBQLN2 UBR1 UCHL1 UFD1 UGT1A1
UMOD UMPS UNC119 UNC13D UNC93B1 UNG UPB1 UPF3B UQCC2 UQCRB UQCRC2 UQCRQ UROC1 UROD UROS USB1 USH1C USH1G USH2A USP9X USP9Y UTP4 UVSSA VAMP1 VAMP7
VANGL1 VANGL2 VAPB VARS2 VAX1 VCAN VCL VCP VDR VEGFC VHL VIM VIPAS39 VKORC1 VLDLR VPS13A VPS13B VPS33B VPS35 VPS37A VPS45 VPS53 VRK1 VSX1 VSX2
VTI1A VWF WAS WASHC4 WASHC5 WDPCP WDR11 WDR19 WDR35 WDR36 WDR45 WDR62 WDR72 WDR81 WFS1 WHRN WIPF1 WNK1 WNK4 WNT1 WNT10A WNT10B WNT3 WNT3A WNT4
WNT5A WNT7A WRAP53 WRN WT1 WWOX XDH XGR XIAP XIST XK XPA XPC XPNPEP3 XYLT1 YAP1 YARS1 YARS2 YWHAE ZAP70 ZBTB16 ZBTB18 ZBTB20 ZBTB24 ZC4H2
ZDHHC15 ZDHHC9 ZEB1 ZEB2 ZFHX4 ZFP57 ZFP90 ZFPM2 ZFX ZFY ZFYVE26 ZFYVE27 ZIC2 ZIC3 ZMPSTE24 ZMYND10 ZMYND15 ZNF141 ZNF335 ZNF35 ZNF365 ZNF41 ZNF423 ZNF469 ZNF513
ZNF592 ZNF644 ZNF674 ZNF711 ZNF750 ZNF81 ZP1 ZSWIM6

Gene list: all
Root of all terms in the Human Phenotype Ontology. (Human Phenotype Ontology, HP_0000001)
Link: http://compbio.charite.de/hpoweb/showterm?id=HP:0000001
